Gene list: Chlorpromazine
Species: Homo sapiens
Database: Harmonizome dataset CTD Gene-Chemical Interactions
Description: A substituted phenothiazine in which the ring nitrogen at position 10 is attached to C-3 of an N,N-dimethylpropanamine moiety. (Chemical Entities of Biological Interest Ontology, CHEBI_3647)
Link: http://ctdbase.org/detail.go?type=chem&acc=D002746
Set type: chemical
Association: gene-chemical associations by manual literature curation
Measurement: association by literature curation

Genes (53):
ABCB1, ABCG2, ACACA, ACHE, ADRA1A, ADRA1B, AKT1, ATP6V1B2, AVP, CAT, CD86, CYP1A1, CYP1A2, CYP2A6, CYP2C19, CYP2C9, CYP2D6, CYP2E1, CYP3A4, DAO, DRD1, DRD2, FKBP5, GSR, IL1A,
IL2, IL6, IRS2, KCNH2, KCNN2, LEP, MAPK1, MAPK3, MAPK8, NDUFS3, NR1I2, NR1I3, NR3C1, ORM1, ORM2, PRKAA1, PRL, RXRG, SLC19A1, SLC22A2, SLC31A1, SOD1, SREBF2, STS, TF,
TIRAP, TNF, TNFSF11
